Organism: Nakaseomyces glabratus CBS 138
Source: Gene Ontology annotations
Aspect: cellular component
Evidence codes: IEA electronic annotation

Genes annotated directly: located in, IEA (14):
- ACT1 (actin)
- CAGL0C02453g
- CAGL0E01001g
- CAGL0F02123g
- CAGL0I02508g
- CAGL0I07271g
- CAGL0J08228g
- CAGL0J10450g
- CAGL0K02761g
- CAGL0K03487g
- CAGL0L10472g
- ECM33 (Ecm33p)
- GAS5 (1,3-beta-glucanosyltransferase)
- VPS27 (ESCRT-0 subunit protein VPS27)

Further genes annotated to more specific terms (1):
CAGL0E06160g

GO term: prospore membrane
The prospore membrane is a double-membraned structure that extends from the cytoplasmic face of the spindle pole bodies to encompass the spindle pole bodies and the four nuclear lobes that are formed during meiosis. It helps isolate the meiotic nuclei from the cytoplasm during spore formation and serves as a foundation for the formation of the spore walls. An example of this component is found in Schizosaccharomyces pombe.
Identifier: GO:0005628
Synonyms: ascospore-type prospore membrane; FSM
Parent terms: is a membrane; part of ascospore-type prospore
Child terms with annotated genes: prospore membrane leading edge (1); prospore membrane spindle pole body attachment site (1)
